negative regulation of insulin receptor signaling pathway
Homo sapiens, Gene Ontology annotations

Any process that stops, prevents, or reduces the frequency, rate or extent of insulin receptor signaling.

Identifier: GO:0046627
Synonyms: down regulation of insulin receptor signaling pathway; down-regulation of insulin receptor signaling pathway; downregulation of insulin receptor signaling pathway; negative regulation of insulin receptor signalling pathway
Parent terms: is a negative regulation of signal transduction; is a regulation of insulin receptor signaling pathway; is a negative regulation of cellular response to insulin stimulus
Regulates: negatively regulates insulin receptor signaling pathway
Aspect: biological process
Evidence codes: IBA biological aspect of ancestor; IDA direct assay; IEA electronic annotation; IMP mutant phenotype; ISS sequence or structural similarity; NAS non-traceable author statement

Genes annotated directly (34):
- AHSG (alpha 2-HS glycoprotein): involved in, NAS PMID:12153747
- BLVRB (biliverdin reductase B): involved in, IDA PMID:38056462; IEA
- CUL7 (cullin 7): involved in, IDA PMID:18498745
- ENPP1 (ectonucleotide pyrophosphatase/phosphodiesterase 1): involved in, IDA PMID:17849011; IDA PMID:7830796
- FBXW8 (F-box and WD repeat domain containing 8): involved in, IDA PMID:18498745
- GRB10 (growth factor receptor bound protein 10): involved in, IBA; IEA; ISS PMID:15664450
- GRB14 (growth factor receptor bound protein 14): involved in, IMP PMID:16246733; IBA
- GSK3A (glycogen synthase kinase 3 alpha): involved in, IMP PMID:17569761
- IL1B (interleukin 1 beta): involved in, IEA; ISS PMID:16865359
- INPP5K (inositol polyphosphate-5-phosphatase K): involved in, IDA PMID:12556481; IBA; IEA
- KANK1 (KN motif and ankyrin repeat domains 1): involved in, IMP PMID:18458160
- MIR103A1 (microRNA 103a-1): involved in, ISS (occurs in adipose tissue; occurs in liver); ISS (occurs in adipocyte; occurs in liver) PMID:24000013
- MIR107 (microRNA 107): involved in, ISS (occurs in inguinal fat pad); ISS (occurs in adipocyte; occurs in liver) PMID:24000013
- MIR1271 (microRNA 1271): involved in, IDA (causally upstream of negative regulation of glycogen biosynthetic process; occurs in hepatocyte) PMID:27613089
- MIR15B (microRNA 15b): involved in, IMP (occurs in liver; causally upstream of negative regulation of glycogen biosynthetic process) PMID:26179126
- MIR195 (microRNA 195): involved in, IMP (occurs in liver; causally upstream of negative regulation of glycogen biosynthetic process; part of negative regulation of cellular response to insulin stimulus) PMID:25240198
- MSTN (myostatin): involved in, IEA
- NCK1 (NCK adaptor protein 1): involved in, IMP PMID:21707536
- PID1 (phosphotyrosine interaction domain containing 1): involved in, IDA (part of negative regulation of D-glucose import across plasma membrane) PMID:19079291; IEA
- PIP4K2A (phosphatidylinositol-5-phosphate 4-kinase type 2 alpha): involved in, IMP PMID:31091439; IEA
- PIP4K2B (phosphatidylinositol-5-phosphate 4-kinase type 2 beta): involved in, IMP PMID:31091439; IEA
- PIP4K2C (phosphatidylinositol-5-phosphate 4-kinase type 2 gamma): involved in, IMP PMID:31091439; IEA
- PRKAA1 (protein kinase AMP-activated catalytic subunit alpha 1): involved in, IEA
- PRKCD (protein kinase C delta): involved in, ISS; IEA; ISS PMID:14583092
- PRKCQ (protein kinase C theta): involved in, IMP PMID:15364919
- PRKCZ (protein kinase C zeta): involved in, IMP PMID:15069075
- PTPN1 (protein tyrosine phosphatase non-receptor type 1): involved in, NAS PMID:11742412
- PTPRE (protein tyrosine phosphatase receptor type E): involved in, ISS; IEA
- RBX1 (ring-box 1): involved in, IDA PMID:18498745
- RPS6KB1 (ribosomal protein S6 kinase B1): involved in, IDA PMID:18498745; IMP PMID:18952604; IEA
- SLC27A4 (solute carrier family 27 member 4): involved in, IDA PMID:25603556
- TNS2 (tensin 2): involved in, IDA PMID:23401856; IBA
- TRIB3 (tribbles pseudokinase 3): involved in, IDA PMID:12791994
- UCN2 (urocortin 2): involved in, ISS; IEA

Genes annotated directly: involved in, ISS (6):
- IRS1 (insulin receptor substrate 1)
- MAPKAP1 (MAPK associated protein 1)
- MTOR (mechanistic target of rapamycin kinase)
- PRKCB (protein kinase C beta)
- PTPN2 (protein tyrosine phosphatase non-receptor type 2)
- SOCS1 (suppressor of cytokine signaling 1)

Shown not to apply (1):
- GRB7 (growth factor receptor bound protein 7): involved in, IBA

Complexes and other annotated entities (1):
- hsa-miR-7-5p: involved in, ISS PMID:31501273
